# antigen processing and presentation of endogenous peptide antigen via MHC class I

Organism: Homo sapiens
Source: Harmonizome dataset GO Biological Process Annotations 2023
Set type: biological process
Association: gene-biological process associations from curated gene annotations
Measurement: association by literature curation

The process in which an antigen-presenting cell expresses a peptide antigen of endogenous origin on its cell surface in association with an MHC class I protein complex. The peptide antigen is typically, but not always, processed from a whole protein. Class I here refers to classical class I molecules. (Gene Ontology, GO_0019885)

Genes (7):
- B2M (beta-2-microglobulin)
- ERAP1 (endoplasmic reticulum aminopeptidase 1)
- ERAP2 (endoplasmic reticulum aminopeptidase 2)
- HLA-A (major histocompatibility complex, class I, A)
- IDE (insulin degrading enzyme)
- TAP1 (transporter 1, ATP binding cassette subfamily B member)
- TAP2 (transporter 2, ATP binding cassette subfamily B member)

Link: http://amigo.geneontology.org/amigo/term/GO_0019885
